GO term: ATP:phosphate antiporter activity
Species: Bos taurus
Database: Gene Ontology annotations
Description: Enables the transfer of ATP from one side of a membrane to the other according to the reaction: ATP(out) + phosphate(in) = ATP(in) + phosphate(out).
Identifier: GO:0140987
Synonyms: ATP:inorganic phosphate antiporter activity; inorganic phosphate:ATP antiporter activity
Parent terms: is a ATP transmembrane transporter activity; is a organophosphate:phosphate antiporter activity
Aspect: molecular function
Evidence codes: IBA biological aspect of ancestor; IEA electronic annotation; ISS sequence or structural similarity

Genes annotated directly (3):
- SLC25A24 (solute carrier family 25 member 24): enables, ISS; IEA
- SLC25A25 (solute carrier family 25 member 25): enables, ISS; IBA
- SLC25A41 (solute carrier family 25 member 41): enables, ISS; IBA
